# response to glycine (GO:1905429)

Organism: Mus musculus
Source: miEAA, GO Annotations indirect mature

microRNAs (4):
- mmu-miR-204-5p
- mmu-miR-34b-5p
- mmu-miR-24-3p
- mmu-miR-15a-5p
